EP300 T47D hg19
Homo sapiens, Enrichr library ENCODE TF ChIP-seq 2015

Set type: target genes near binding peaks of a transcription factor in ChIP experiments
Resource: http://genome.ucsc.edu/ENCODE/downloads.html

Genes (1155):
ABAT, ABCA12, ABCB10, ABHD11, ABHD5, ACBD6, ACER3, ACLY, ACOX1, ACSF3, ACTB, ADAM15, ADCK1, ADGRG6, ADIRF, AFF4, AGAP11, AGAP3, AGR2, AKAP1, ALDH3A2, ALDH4A1, ALG10B, AMOTL2, ANAPC2,
ANGEL1, ANKRD2, ANKRD22, ANKRD50, ANLN, ANO6, ANXA6, AP3S2, AP4E1, AP5B1, APBB3, ARAP2, ARF6, ARFGEF1, ARFRP1, ARG2, ARHGAP19, ARHGAP19-SLIT1, ARHGAP32, ARHGEF12, ARHGEF17, ARHGEF37, ARHGEF38, ARHGEF6, ARL1,
ARL14EP, ARL15, ARL4A, ARMC8, ARMH3, ARPC5L, ASB6, ASPH, ASPSCR1, ASXL1, ATAD2B, ATF1, ATF6, ATF7, ATG13, ATIC, ATOSA, ATP1A1, ATP5F1E, ATP5MC2, ATP6V1D, ATP8B1, ATXN1, ATXN2L, AVPI1,
B3GALNT2, B3GAT3, B3GNT4, B4GALT7, BARHL1, BAZ1B, BAZ2A, BBS1, BCAS1, BCL2L1, BCL3, BCL6, BCL9L, BHLHE40, BICD1, BLNK, BMF, BMP4, BPTF, BRD3OS, BRPF1, BSG, BTG1, BUB1B, BUD13,
C11orf52, C11orf68, C2orf76, C3orf38, C8orf82, C9orf152, C9orf163, CALCOCO2, CALM1, CAND1, CAPS2, CASK, CASP7, CAT, CBX4, CBX8, CCAR2, CCDC59, CCDC6, CCN1, CCND1, CCNG2, CCNL1, CCNO, CCNT1,
CD46, CD55, CD63, CD82, CDC42BPA, CDC42EP4, CDC73, CDK4, CDON, CDS1, CDS2, CEBPB, CENPU, CEP120, CEP131, CEP70, CFAP298, CFAP45, CFL1, CGGBP1, CHKA, CHMP4B, CIART, CIB3, CIPC,
CISH, CITED2, CKS2, CLDN3, CLDN4, CLMB, CLN3, CLTC, CLUH, CMTR2, CNN3, CNOT1, CNOT12, COPA, COX11, COX19, COX5A, COXFA4, CPLX2, CREB3L4, CRIP2, CRY2, CSAD, CSNK1A1, CSNK1D,
CSPP1, CSRNP1, CSRNP2, CT62, CTBP2, CTDSP2, CTF1, CTNNA1, CTNNB1, CUEDC1, CYB561, CYBC1, CYP1B1, CYP4Z2P, DBI, DCAF10, DCP1A, DCP1B, DCPH1, DDB1, DDHD2, DDIT3, DDIT4, DDX51, DEDD,
DEPDC4, DHRS13, DHX8, DICER1, DICER1-AS1, DIP2A, DLAT, DLEU2, DLG1, DMTF1, DMXL1, DNAJC22, DNAJC25, DNAJC25-GNG10, DNAJC5B, DNLZ, DNM1L, DOLPP1, DPAGT1, DPH7, DPY19L4, DR1, DRAM1, DRAP1, DSCAM-AS1,
DSE, DSTN, DSTYK, DTWD1, DUS1L, DUSP1, DUSP10, DUSP14, DUSP3, DUSP6, DYNLT2B, DYRK1B, EBAG9, ECH1, ECI1, EDN1, EEA1, EEF2K, EFNA1, EFS, EHD1, EI24, EIF2A, EIF2B1, EIF2B5,
EIF2D, EIF2S1, EIF4A2, EIF4G1, EIF4H, EIF5, ELF3, ENC1, ENTR1, EP400, EPB41L4A, EPB41L4A-DT, EPCAM, EPN3, EPS8, ERBB3, ERI2, ESR1, ESRP1, ESRP2, ETFA, EVA1C, EVPL, EVPLL, EXD3,
EXOSC4, EXOSC8, EXPH5, F11R, FABP5P3, FAF1, FAM110C, FAM111A, FAM217B, FAM227B, FAM43A, FASN, FBXL17, FBXL18, FBXO22, FDFT1, FEM1C, FKBP4, FKBP5, FKBP9, FLJ13224, FLJ34208, FLJ45983, FLYWCH2, FNTA,
FOS, FOXA1, FPGS, FPR3, FRA10AC1, FRAT1, FRS2, FXR2, FYTTD1, FZD2, FZD4, FZD5, G6PC3, GARS1, GART, GAS5, GATA3, GBA1, GCC2, GCN1, GET4, GFER, GFPT1, GGNBP2, GIPC1,
GLI4, GLUD1, GLUL, GMFB, GNA13, GNPNAT1, GOLGA1, GOLGA5, GORASP2, GPBP1, GPCPD1, GPR107, GPRC5A, GRB7, GRHL1, GRHL2, GSE1, GTF2H3, GTF2I, GTF3C2, H1-10, H1-10-AS1, H2AC6, H2AX, H2BC4,
H3-3B, H4C2, H4C3, H4C4, H4C5, H4C8, HARBI1, HBEGF, HCFC1R1, HCFC2, HDAC7, HDGF, HEBP2, HECTD1, HES1, HEXIM2, HIBADH, HMOX2, HNRNPA0, HNRNPD, HNRNPF, HNRNPH3, HNRNPUL2, HNRNPUL2-BSCL2, HOXB2,
HOXC13, HRCT1, HSD17B1, HSPA8, HSPB1, HSPD1, HSPE1, HSPE1-MOB4, HYPK, IDH3A, IER5, IFT20, IGFBP5, IGSF9, IK, IL1RAP, IL6ST, INTS1, INTS14, INTS15, INTS4, INTS5, IP6K2, IQCE, IRF2,
IRF2BPL, IRX3, ITGB1, ITPR1, ITPR2, IVL, IVNS1ABP, JDP2, JMJD4, JPH2, JRK, JUN, JUNB, JUP, KANK2, KANSL3, KAT6A, KAZALD1, KBTBD4, KCNJ13, KCTD11, KCTD20, KCTD3, KCTD5, KDM1A,
KDM4A, KEAP1, KIF21A, KIF3B, KLC1, KLF10, KLF6, KLF9, KLLN, KMT2A, KMT2E, KMT2E-AS1, KMT5A, KPNB1, KRAS, KRT18, KRT19, KRT23, KRT4, KRT8, KRT80, KRTAP3-1, LAMA5, LAMP1, LATS1,
LDAF1, LDB1, LDHA, LINC00111, LINC00265, LINC00482, LINC01465, LINC01555, LINC02875, LMCD1, LNPEP, LOC100128126, LOC100128164, LOC100128822, LOC100129716, LOC100129917, LOC100130275, LOC100131551, LOC100131564, LOC100132356, LOC100133991, LOC100271836, LOC100287944, LOC100288077, LOC100288181,
LOC100288428, LOC100288748, LOC100289509, LOC100505678, LOC100506190, LOC100506368, LOC100506668, LOC100506810, LOC100507086, LOC100507217, LOC100507266, LOC100507501, LOC100616668, LOC100652739, LOC144481, LOC145837, LOC146336, LOC150381, LOC152217, LOC253039, LOC254559, LOC283050, LOC284344, LOC284801, LOC338758,
LOC344967, LOC400027, LOC400604, LOC401109, LOC401588, LOC440944, LOC645431, LOC647323, LOC652276, LOC729970, LOC730091, LOC81691, LPCAT1, LRATD2, LRRC24, LRRC26, LRRC31, LRRC59, LSG1, LTO1, LYPD3, LYSET, MACC1, MACROD1, MAFA,
MAGEF1, MALAT1, MAP3K11, MAP3K3, MAPK1IP1L, MAPKAPK3, MARCHF8, MARF1, MARK3, MATCAP2, MB, MBD3, MBD6, MBTPS1, MCAT, MCCC1, MCM4, MDC1, MDH2, MDM2, MED23, MELTF-AS1, METTL13, METTL25, METTL9,
MGP, MID1IP1, MIEN1, MINDY1, MIR1292, MIR1538, MIR1915HG, MIR203A, MIR203B, MIR2117, MIR3175, MIR3621, MIR3622B, MIR3655, MIR365A, MIR3687, MIR4442, MIR4470, MIR4492, MIR4519, MIR4632, MIR4651, MIR4669, MIR4674, MIR4734,
MIR4756, MIR4761, MIR484, MIR548AD, MIR663A, MIR92B, MIRLET7I, MKRN2, MOAP1, MOB4, MROH8, MRPL12, MRPL16, MRPL24, MRPL38, MRPL41, MRPL45, MRPL48, MRPS10, MRPS16, MRPS23, MSX2, MTSS2, MTUS1, MUC1,
MUS81, MVD, MXD4, MYC, MYL6, MYLIP, MYORG, N4BP2, NAA40, NAALADL2, NAB2, NACA, NADK2, NAGLU, NANP, NAPEPLD, NBR1, NCAPD3, NCBP2, NCSTN, NDE1, NDRG1, NDST1, NDUFA10, NDUFA12,
NDUFA2, NDUFC2, NDUFC2-KCTD14, NDUFS3, NEAT1, NECTIN1, NECTIN4, NEK8, NELFB, NFAT5, NFATC4, NFE2L2, NFIA, NFKBIA, NFYB, NKAPP1, NME1, NME1-NME2, NMRAL1, NMRK1, NOC4L, NOL11, NOP56, NOTCH1, NOTCH2NLA,
NOXA1, NPDC1, NQO1, NR2C2, NR2F2, NRDC, NSD3, NUBPL, NUCKS1, NUF2, NUFIP2, NUPR1, OGA, OLMALINC, OPA1, ORMDL3, OSBPL10, OSGIN1, OSGIN2, OSMR, OSR2, OSTF1, OTUD6B, OVOL2, PA2G4,
PAK2, PALS1, PARD6B, PARL, PATJ, PAXX, PCDHGC3, PCF11, PCNA, PCYT1A, PDCD4, PDE4DIP, PDGFB, PDXDC2P, PET117, PEX16, PGAM5, PGC, PGCKA1, PHF1, PHLDA1, PHTF2, PIGP, PIGU, PIK3R3,
PIM3, PKM, PKP2, PLA2G4B, PLA2G6, PLA2G7, PLAC1, PLCB4, PLD1, PLEKHA8P1, PLEKHF2, PLEKHH3, PLOD2, PLS1, PLXNB1, PMPCA, PNN, PNPLA7, PNRC2, POLDIP2, POLDIP3, POLE, POLR1G, POLR2A, POLR2H,
POLR2M, POLR3B, POLR3E, POMGNT2, POMK, POR, PPL, PPM1D, PPM1H, PPM1K, PPP1R15B, PPP1R37, PPP1R3D, PPP1R9B, PPP2R3C, PPP4R3A, PPP6C, PPP6R3, PRDM10, PRDM10-DT, PRELID2, PREX1, PRKAB2, PRKCH, PRKCI,
PRKCZ, PRKDC, PRMT3, PRORP, PRR14L, PRR34, PRRT2, PRUNE1, PSCA, PSEN2, PSMC3, PSMD5, PTEN, PTGES3, PTK6, PTMS, PTPN11, PTPN14, PTPRF, PTS, PURB, PUS1, PXMP2, PXMP4, PXT1,
PYROXD2, RAB17, RAB25, RAB35, RAB3D, RAB40B, RAB5C, RABGEF1, RAC1, RAD23B, RAD51D, RAD52, RAD9A, RAD9B, RALGAPB, RANBP1, RANBP2, RARG, RASEF, RBBP8NL, RBM14, RBM14-RBM4, RBM25, RBM39, RBM4,
RBM43, RBM47, RCAN3, RCAN3AS, RCL1, REEP5, REV3L, REXO2, RFESD, RFX5, RGS5, RHBDD2, RHBDF1, RHOB, RHOBTB2, RHOBTB3, RIBC1, RIC8B, RIOX1, RIPK2, RMND1, RNF144B, RNF168, RNF19A, RNF216P1,
RNF223, RNF224, RNF24, RNF39, RNF43, RNU11, RNU12, RO60, RORC, RPL18, RPL27, RPL35, RPL37, RPL38, RPN2, RPS16, RPS24, RRAS, RTKN2, RUBCN, RUFY2, RUSC1-AS1, S100A10, S100A4, S100A6,
S100A9, SACK1A, SAMD4A, SAPCD2, SCAF1, SCAF11, SCAMP1, SCD, SCGB1D2, SCRIB, SCYL2, SCYL3, SEC16A, SEC31A, SEC62, SELENBP1, SELENOH, SEMA3C, SEMA6A, SENP2, SENP5, SENP8, SEPTIN7, SERINC4, SERP1,
SERPINA1, SERPINH1, SERTAD4, SETD1A, SETDB1, SFSWAP, SGMS2, SGPP1, SH3BGR, SHTN1, SIAH2, SIK1, SIRT1, SKIL, SLBP, SLC16A5, SLC16A6, SLC20A1, SLC22A23, SLC25A16, SLC25A36, SLC27A4, SLC29A2, SLC35A4, SLC39A1,
SLC39A11, SLC39A13, SLC43A2, SLC44A1, SLC45A4, SLC6A6, SLC9A8, SLEAR, SMAGP, SMARCD2, SMARCE1, SMC1A, SMG5, SMG8, SMIM14, SMIM15, SNAI3-AS1, SNAP47, SNHG32, SNHG7, SNORD48, SNRK, SNRNP35, SNRPA1, SNRPB,
SNX18, SNX19, SON, SOX12, SOX4, SPDEF, SPG21, SPHK2, SPTLC2, SPTSSB, SQOR, SREBF2, SRFBP1, SRI, SRP54, SRP68, SRP9, SRRM3, SRRT, SSBP2, SSBP4, SSH3, SSNA1, SSR3, ST6GALNAC2,
STAG1, STARD4, STAT1, STAT2, STAT3, STAT6, STAU1, STEAP2, STK10, STMN3, STRADA, STRADB, STX16, STX16-NPEPL1, STX18, STXBP4, STYXL1, SUGT1P3, SULT2B1, SUMO2, SUPT4H1, SYCP2, SYNGR2, SYP, SYT7,
SYT8, TAB3, TACO1, TACSTD2, TAF3, TAGLN2, TAOK2, TBL1X, TBL1XR1, TBX3, TCAIM, TEAD1, TEDC1, TELO2, TEN1, TEN1-CDK3, TESMIN, TFAP2A, TFAP2C, TFRC, TGFB3, THAP1, THAP12, THEM6, THOC6,
TIMM22, TIPARP, TIPIN, TJP2, TKFC, TMED2, TMEM105, TMEM106B, TMEM184A, TMEM250, TMEM259, TMEM41A, TMEM44, TMEM45B, TMEM60, TMEM79, TMPRSS13, TMT1A, TMTC2, TNFAIP1, TNFRSF12A, TNK2, TNRC18, TNRC6A, TNS3,
TOB1, TOB2, TOR1A, TOR1AIP1, TP53INP1, TPD52, TPD52L2, TRAF3IP2-AS1, TRAF4, TRAK2, TREX1, TRIB1, TRIL, TRIM3, TRIM59, TRIM6, TRIM6-TRIM34, TRMT2A, TRPS1, TSC22D4, TSEN15, TSPAN13, TSPYL1, TSPYL2, TSTD1,
TTC28, TTC3, TTC33, TTC8, TTLL11, TUT1, TXNIP, UBA52, UBAC1, UBALD2, UBB, UBC, UBE2D4, UBE2F, UBE2F-SCLY, UBR2, UCHL5, UCP2, UEVLD, UNC13D, UPK3B, UQCC6, UQCRQ, URB1, URB1-DT,
URGCP, USP15, USP30, USP42, USPL1, UTP3, UVSSA, VANGL2, VCP, VDR, VESTAR, VIPR1, VMA12, VPS26B, VPS26C, VPS28, VPS29, VPS33A, VPS37C, VPS37D, VPS51, VPS9D1, VTCN1, WAPL, WARS1,
WASHC4, WBP4, WDR25, WDR31, WIPI1, WWOX, XPO1, YAP1, YPEL2, YTHDF1, YTHDF2, YTHDF3, YWHAZ, ZBTB1, ZBTB25, ZBTB37, ZBTB4, ZBTB40, ZBTB42, ZC3H10, ZCCHC4, ZDHHC17, ZDHHC23, ZDHHC4, ZDHHC5,
ZER1, ZFAND4, ZFAND5, ZFAS1, ZFAT, ZFP36L1, ZFP62, ZG16B, ZGPAT, ZMIZ1, ZNF10, ZNF184, ZNF251, ZNF276, ZNF281, ZNF335, ZNF341, ZNF410, ZNF444, ZNF490, ZNF500, ZNF674, ZNF740, ZNF76, ZNF786,
ZNF791, ZNF823, ZNF839, ZNF860, ZNFX1
